Disease: autosomal dominant hypocalcemia
Species: Danio rerio
Database: Alliance of Genome Resources disease annotations
Description: A metal metabolism disorder characterized by autosomal dominant inheritance of variable degrees of hypocalcemia with normal to low levels of parathyroid hormone.
Identifier: DOID:0090109
Synonyms: HYPOC
Parent terms: is a autosomal dominant disease; is a metal metabolism disorder; is a Hypocalcemia
Child terms with annotated genes: Kenny-Caffey syndrome type 2 (2); autosomal dominant hypocalcemia 1 (1); autosomal dominant hypocalcemia 2 (2)
Evidence codes: IEA electronic annotation

Associated genes (4):
- bglapl (bone gamma-carboxyglutamate (gla) protein, like): marker via orthology, IEA based on Bglap (Rno)
- casr (calcium sensing receptor): implicated via orthology, IEA based on CASR (Hsa)
- pth1a (parathyroid hormone 1a): marker via orthology, IEA based on Pth (Rno)
- pth1b (parathyroid hormone 1b): marker via orthology, IEA based on Pth (Rno)

Further genes annotated to more specific terms (4):
fam111a.1, gna11b, gna11a, fam111a.2
